Relations of Homo sapiens THUMPD3 in curated interaction databases, through Pathway Commons

THUMPD3 interacts with ACOT11 (IntAct/BioGRID) [PMID 26186194, 28514442, 33961781]; ADAM19 (BioGRID) [PMID 33961781]; APEX1 (BioGRID) [PMID 28986522]; APOBEC3C (BioGRID) [PMID 33961781]; ARHGAP25 (BioGRID) [PMID 26186194]; AVIL (IntAct/BioGRID) [PMID 28514442, 33961781]; CALCOCO2 (BioGRID) [PMID 33545068]; CAMK2D (IntAct/BioGRID) [PMID 28514442]; CARS1 (BioGRID) [PMID 22863883]; CCNF (BioGRID) [PMID 36114006]; CCT8L2 (BioGRID) [PMID 33961781]; CFTR (IntAct) [PMID 36012204]; CIAO2A (BioGRID) [PMID 33961781]; CKAP4 (BioGRID) [PMID 34079125]; CTNND2 (BioGRID) [PMID 33961781]; CTU1 (IntAct/BioGRID) [PMID 28514442, 33961781]; CTU2 (IntAct/BioGRID) [PMID 28514442, 33961781]; D2HGDH (BioGRID) [PMID 33961781]; DCTN3 (BioGRID) [PMID 33961781]; DDX3X (BioGRID) [PMID 29395067]; DDX5 (BioGRID) [PMID 35831314]; DNAJA2 (BioGRID) [PMID 33961781]; EDRF1 (IntAct/BioGRID) [PMID 28514442, 33961781]; EEF1AKMT3 (BioGRID) [PMID 33961781]; EFL1 (BioGRID) [PMID 35831314].
THUMPD3 interacts with EFNB3 (IntAct/BioGRID) [PMID 28514442]; EGLN3 (BioGRID) [PMID 26972000]; EN1 (BioGRID) [PMID 33961781]; ESRP1 (IntAct/BioGRID) [PMID 28514442, 33961781]; EXD2 (BioGRID) [PMID 32877691]; FAM114A1 (BioGRID) [PMID 22863883]; FXR2 (IntAct/BioGRID) [PMID 28514442, 33961781]; GAGE1 (BioGRID) [PMID 33961781]; GATC (IntAct/BioGRID) [PMID 28514442]; GRK7 (BioGRID) [PMID 33961781]; GRSF1 (BioGRID) [PMID 29395067, 32877691]; GTSF1L (BioGRID) [PMID 33961781]; L3HYPDH (BioGRID) [PMID 26186194]; LECT2 (BioGRID) [PMID 33961781]; LIN28A (BioGRID) [PMID 33961781]; LMNA (BioGRID) [PMID 35831314]; LRRK2 (IntAct) [PMID 31046837]; LSM8 (BIND/IntAct/BioGRID/HPRD) [PMID 15231747]; METTL5 (BioGRID) [PMID 26344197]; MICU1 (IntAct/BioGRID) [PMID 28514442, 33961781]; MICU3 (IntAct/BioGRID) [PMID 28514442, 33961781]; MYC (BioGRID) [PMID 29467282]; NAPA (BioGRID) [PMID 22939629]; NSUN2 (BioGRID) [PMID 35831314]; NSUN3 (IntAct/BioGRID) [PMID 28514442, 33961781].
THUMPD3 interacts with NTRK1 (BioGRID) [PMID 25921289]; PLCB3 (BioGRID) [PMID 35831314]; PLCG1 (BioGRID) [PMID 35831314]; PLEKHA4 (BioGRID) [PMID 31091453]; PPM1B (IntAct/BioGRID) [PMID 28514442, 33961781]; PPP1R21 (BioGRID) [PMID 35831314]; PRG2 (BioGRID) [PMID 26186194]; PRKDC (BioGRID) [PMID 35831314]; PRKN (BioGRID) [PMID 35256949, 35509820]; PRR3 (BioGRID) [PMID 33961781]; PUS1 (IntAct/BioGRID) [PMID 28514442, 33961781]; RBM3 (IntAct/BioGRID) [PMID 28514442]; RECQL4 (BioGRID) [PMID 29229926]; RNF20 (BioGRID) [PMID 35831314]; RPS6KA2 (BioGRID) [PMID 31678930]; SEC24D (BioGRID) [PMID 22863883]; SLAMF1 (IntAct/BioGRID) [PMID 28514442]; SSB (BioGRID) [PMID 35831314]; STAU1 (BioGRID) [PMID 30948266]; SULT1C4 (BioGRID) [PMID 33961781]; TGM1 (BioGRID) [PMID 33961781]; THUMPD1 (BioGRID) [PMID 22939629, 26344197]; TRIM28 (BioGRID) [PMID 29955894]; TRIM67 (BioGRID) [PMID 36215168]; TRMT112 (IntAct/BioGRID) [PMID 22939629, 28514442, 32296183, 33961781, 34948388].
THUMPD3 interacts with TRMU (IntAct/BioGRID) [PMID 28514442, 33961781]; TSEN2 (BioGRID) [PMID 33961781]; TXNDC5 (BioGRID) [PMID 35831314]; UGGT2 (BioGRID) [PMID 33961781]; UPF1 (BioGRID) [PMID 35831314]; USP10 (BioGRID) [PMID 29395067]; USP46 (IntAct/BioGRID) [PMID 28514442, 33961781]; VPS26A (BioGRID) [PMID 22939629]; VPS33A (BioGRID) [PMID 29778605]; VPS35 (BioGRID) [PMID 22939629]; XPO7 (BioGRID) [PMID 22863883]; ZC3H14 (BioGRID) [PMID 22939629]; ZFR (BioGRID) [PMID 22939629]; ZNF501 (IntAct/BioGRID) [PMID 26186194, 28514442, 33961781]; ZNF653 (BioGRID) [PMID 33961781]; ZRANB1 (BioGRID) [PMID 35944360].
THUMPD3 is affected by S-adenosyl-L-methionine zwitterion (IntAct) [PMID 14681455, 34669960, 34948388].
THUMPD3 is in a complex with TRMT112 (IntAct) [PMID 14681455, 34669960, 34948388].